PMC6616202-fnins-13-00633.nxml--Down- Regulated
Homo sapiens, Enrichr library Rummagene signatures

Study: PMC6616202
Set type: gene sets mined from supplementary tables of open-access papers
Resource: https://rummagene.com/

Labelled down (49):
ADAP1 ADAP2 APBB1IP ARFGAP3 ATRAID B2M BRSK2 CAPN2 CLU CP DMTN DNM1 DYNLT1 FAM133A FAM133B FXYD7 GAPDH GFAP GNAS GNB5 HCFC1R1 HSPB8 IGSF6 INA IQCK
L1CAM LAP3 MAN2A1 MEGF10 MLST8 NDUFV3 NPL NRGN PCSK1N PLXDC2 PRDX1 PRDX6 RAB10 RAD23A RPH3A SERPINA3 SLC16A9 SLC17A6 SRSF6 SYN1 TAC1 TOMM40 TUBB4B WDR11
